Organism: Homo sapiens
Source: Probes & Drugs

Targets (10):
- PMP22 (peripheral myelin protein 22): biochemical pActivity 4.52
- KCNA1 (potassium voltage-gated channel subfamily A member 1): cellular pActivity 4.41
- ALDH1A1 (aldehyde dehydrogenase 1 family member A1): biochemical pActivity 4.4
- NR3C1 (nuclear receptor subfamily 3 group C member 1): cellular pActivity 5.8
- CYP3A4 (cytochrome P450 family 3 subfamily A member 4): biochemical pActivity 5.0
- HSD17B10 (hydroxysteroid 17-beta dehydrogenase 10): biochemical pActivity 5.1
- SERPINA6 (serpin family A member 6): biochemical pActivity 6.89
- SHBG (sex hormone binding globulin): biochemical pActivity 6.43
- SLC47A1 (solute carrier family 47 member 1): cellular pActivity 4.67
- CHRM1 (cholinergic receptor muscarinic 1): biochemical pActivity 4.8

Compound: cortisone
